vasculogenesis
Danio rerio, FishEnrichr library Phenotype GeneRIF Predicted zscore

Set type: genes predicted for the term from their co-expression with genes already linked to it

Genes (84):
slco1d1, egfl7, rhoua, tcf21, tmem88a, cldn5a, smad3a, fosab, hes1, klf2b, il6st, dhh, notch1b, lrp5, foxa2, ldb2a, cnn2, ephb4b, fhl1b, sele, efnb2b, esama, pdgfrb, ednraa, yap1,
cdh5, kdr, hey1, foxc1a, gata4, fosl2, ccdc80, hspa12b, tfpi2, foxc1b, creb3l2, jdp2b, fn1b, dusp6, tek, acvrl1, egfra, aqp8a.1, aqp1a.1, klf6a, tgfb1a, egr1, sdc4, tie1, crip2,
sox18, adgra2, gata6, musk, heg1, igf2b, flt1, gata5, stab2, erg, gas6, flt4, nkx2-5, sox7, spns2, urp1, frem1b, kdrl, angptl2b, nrarpa, msna, spry4, tll1, itga2b, mvp,
cyp17a1, add3a, srgap2, bmp10, hey2, trpv4, dll4, socs3a, mcamb
